Pbrm1 (polybromo 1) (part 2 of 4)
Mus musculus, TFLink, small- and large-scale evidence

Targets, continued:
Med7, Coxfa4, Dhx40, Cript, Emc1, Krtap2-22, E130114P18Rik, Serpinh1, Gtf3c4, Eya1, Exoc8, Kif3b, Polr2b, Crat, Prxl2b, Dcaf11, Brip1, Sumo2, Esr2, Pacsin3, Alkbh1, Steap3, Ap2s1, Atrnl1, Lzts2,
Cxcl5, Gpr160, Dsp, Ddah2, Zfp664, Cox16, Anp32a, Ccdc89, Tuba1c, Klc1, Pop7, Ndufb11, Ccdc38, Gm9978, Phf6, Atp5mc3, Ube2j2, Fasn, Mphosph10, Elovl5, Jph1, Kmt2d, Nop16, Cers2, Inpp5e,
Use1, Galr2, Akr1b1, Zmym3, Ppp4r3b, Cstb, Trim6, Mepce, Gcn1, Mkrn2os, Ift74, Erbb2, Twnk, Irf2bp1, Kbtbd2, Eef2kmt, Thumpd2, Asph, Inca1, Zdhhc9, Maf, Tmem97, Sox6, Ctc1, Cycs,
Pyurf, Rbm8a, Slc52a3, H3c1, Hsd17b4, Cap1, Atg13, Zbtb10, Oaz3, Supt16, Mzf1, Prmt5, Selenov, Taok2, Dgcr8, Ciart, Sp110, Zbed4, Nptxr, Cdx2, Zfp696, Tgfbrap1, Dbi, Tmem109, Gm21981,
Isca1, Eipr1, Dynlrb2, Armcx1, Pagr1a, Psd, Usp45, Rnaset2b, Pde6d, Ndfip1, Uchl3, Spag9, Parp10, Cth, Isg20l2, Dhcr7, Aqp9, Sema3f, Esrrg, Crnn, Gpatch2l, Gls2, Kansl3, Gipc1, Ndufs3,
Usp22, Il4ra, Fbxo47, Phyhd1, Gimd1, Gramd1c, Efcab7, Tsg101, Chst12, Ttc22, Pde4a, Cenpk, Arrdc4, Nadk, Brat1, Dus2, Ebpl, 1500011B03Rik, Mterf1b, Scamp5, Zfp946, Zfp82, Zfp157, Ganc, Eif4a2,
Pinx1, Xpo7, Psmd3, Otud1, Gna13, Tmem68, Acer3, Plaa, Haus6, Rbm34, Sema4g, Dhdds, Fam90a1b, Cd59b, Ankle1, Szt2, Afap1, Lmtk3, Gm5617, Anxa4, Pacsin1, Sdf4, Napepld, Ak9, Stard4,
Tspyl2, Plin2, Rabep1, Ung, Naa35, Rgs9, Ift25, Tedc2, Xkr8, Clcc1, Zbtb4, Ca7, Tab3, Mfsd2b, Cyp2c55, Rasef, Vps33a, Il34, Sdhaf4, Mterf4, Ctif, Gm10762, Uba52, Gckr, Kctd17,
Slc39a6, Mns1, Tmem64, Npepps, Kifc2, Dennd2b, Slmap, BC049762, Gtf2h4, Paip1, Slc50a1, Unkl, Oip5, C730034F03Rik, Pdcd11, Pex11a, Fam241b, Btbd10, Yipf2, Scarb1, Mgme1, Chtf8, Tcstv6a, Trappc6b, Tsc1,
Sytl1, Adtrp, Loxl4, Tctn1, Sntb1, Armc6, Pltp, Eif4e2, Gspt1, Pwwp2b, Chd7, Luzp1, Ccdc136, Thoc1, Hsd3b7, Zfp691, Dgka, Zfp57, Mtnr1a, Gnmt, Phpt1, Msh6, Tmem101, Krt23, Cpsf3,
Rpl36a, Cutc, Spidr, Pus1, Rnasek, Rad51, Stx5a, Iscu, Gm7008, Ginm1, Fgf18, Grin1, H2ac23, Ffar4, Tmem150b, Creb3l4, Gm11175, Cln3, A730061H03Rik, Atraid, Slc5a6, Tmem223, Oas1b, Vps16, Zfp84,
Golga2, Pidd1, Etv3, Ap5z1, Tspan6, Huwe1, Cfap206, Bud23, Slc25a25, Fkbp5, Cd84, Surf2, Myl4, Vdac1, Flvcr2, Mis12, Snrk, Insyn1, Mpp2, Cyp7b1, Pcsk7, Mdm4, Repin1, Tspan13, Tubg2,
Dgke, Kyat3, Ctnnal1, Pdzk1, Pbld2, Rbks, Pclo, Xntrpc, Lonrf3, Rgmb, Rpl15, Slc38a2, Il1r2, Mlph, Cyp2j9, Mocs3, Pkd1, Prkci, Mrps11, Keap1, Ncoa2, Bag6, Gstm6, Mmachc, Cox6c,
Chmp3, Hcfc1r1, Gnb2, Wdr24, Soat1, Entpd2, Smg6, Rtn4ip1, Slc25a10, Chchd3, Gtf3a, Aco2, Wdr12, Arl16, Anapc4, Ube2c, Irf1, Cacfd1, Rras, Rrp7a, Nedd8, Tmem87a, Rbm5, Glt8d1, Cox17,
Alg13, Mapk1ip1, 1810024B03Rik, Zswim4, Rsbn1, Apoa2, Purb, Hyal3, 5730522E02Rik, Fzd6, Rnf186, Atn1, Rab2b, Ccdc158, Barhl1, Ndufaf2, Noc4l, Slc60a1, Zfp945, Chid1, Alkbh5, Actr3b, Ndufv2, P2ry2, Arhgap40,
Hsp90ab1, Ranbp10, Arv1, Snx8, Snx11, Comt, Magt1, Rida, Tom1l1, Tbl2, Zdhhc24, Usp16, Rnaseh2a, Nbeal2, Exosc4, Rock1, Fyco1, Hgfac, Pygl, Trim37, Gucy2c, Rexo5, Lamtor3, Ptms, Nectin4,
Phkg2, Dnai1, Epc2, Rpia, Snapc4, Pcnx3, Sfswap, Fkbp1a, Slc7a1, Pced1a, Ikzf3, Artn, Uqcrfs1, Taf7, Fbxw7, Ncald, Zfp128, Ss18l1, Lrp4, Mfn2, Glrx2, Tmem140, Iqcg, Erlec1, Pym1,
B3gnt7, Brwd3, Fam171b, Tnfsf13, Amot, Gm10722, Taf13, Ccar2, Stk33, Hrg, Rhou, Ampd3, Zfp787, Abhd14b, Vegfa, Plekhd1, Ccdc3, Ppp4r4, Ttc38, Max, Sulf1, Poglut2, Cabin1, Dnaaf19, Vldlr,
Clec2d, Noc2l, Vps9d1, Parl, Nr2c1, Mpz, Garin5a, Igf2bp2, Tor3a, Troap, Ctdsp1, Ccdc88c, Haus8, Plce1, Prex1, B630019K06Rik, Lysmd4, Lpp, Abcb9, Egln1, Ddx49, Styxl2, Acap3, Cpeb2, Bola3,
Bcat2, Ppp2cb, Gusb, Zfp30, H2bc12, Prdm15, Elf2, Lrfn3, Itpr3, Cyb5d1, Eapp, Tead3, Bnip3l, Get4, Zfp426, Rsad2, Zbtb34, Zfp747l1, Ddx10, Nol12, Zfp62, Acvr1c, Vdac3, Abcg2, Lactb2,
Itch, H2bc21, Cspg4, Crtap, Zfp335, Slc2a5, Castor2, Zfp296, Smim11, Cirsr, Iws1, Septin11, Notch1, Ftsj1, Cdca5, Dph2, Mdh1b, Pcbd1, Arhgef25, Ceacam18, Cyp2j6, Tcte2, Mlycd, Ssh1, Arid1b,
Ror1, Aire, Ncmap, Hnrnpu, Pfkl, Pkhd1, Snrpb, Adora1, Ptpn13, M6pr, Pik3c2a, F8, Pgf, Zfp184, Rasgef1a, Pnkp, Srcin1, Pip5k1b, Obi1, Tgif1, Sema6b, Tnfaip8, Acbd4, Cnot4, Mpg,
Rad52, 1600014C23Rik, Ugp2, Zfp146, Utp20, Mettl6, Cpt2, Cdc20, Arhgap29, Usp21, Zfp354b, Ccdc28a, Slc35f2, Ndufa13, Lims1, Amz2, Zw10, Fndc3a, Hdac10, Pex16, Psmc1, Ppp1r11, Ranbp3l, Kdelr3, Gm20532,
Hnf1b, Ero1b, Washc4, Hscb, Foxred2, Timd2, Hacl1, Dpf3, Lins1, Urb2, Zfp407, Rabl3, Sptssa, Heyl, Gm527, Bckdha, Alox12e, Ca2, Epb41l5, Tmsb4x, Coq3, Ormdl3, Pigf, Abca2, Pja2,
Rad54l2, Stpg1, Gk, Brca2, Ace2, Tnfrsf19, Tmem185a, Nfu1, Ash1l, Rad23a, Rptor, Mmp23, Cryl1, Rcl1, Pfdn4, Pus7l, Tmem98, Tmem144, Sec24a, Pdlim7, Ubash3b, Ankrd42, Psmc4, Ankrd52, Atf7,
Smu1, Rbm22, Atp5f1c, Smg1, Dpy30, Hnrnpab, Flna, Lrrc8c, Ift80, Cdk16, Nrip1, Dars1, Mt2, Timm9, Ppp1r9a, Nol7, Ube3b, Wdr53, Gpn1, Acp2, Dtx3, Ap5s1, Hbq1a, Vmp1, Tor1aip1,
Eprs1, Slc25a39, Cdkl5, Tmem126b, Lpar2, Slc19a3, Col20a1, Dhx9, Rbm48, Map3k7, Steap1, Rnf214, Phf13, Mettl13, Mb21d2, Fry, Myo5c, Reep6, Nfix, Ybx2, Upp2, Irgq, Dnajb1, Rasal2, Rtkn,
Rsbn1l, Cox6a1, Ap1b1, Hyou1, Npc1, Nme2, Il1rap, Capn8, Tmpo, Zdhhc4, Arl8b, Barhl2, Zfr, Eva1a, Uba7, Gtf2ird1, Npr2, Uap1l1, Sox5, Trim36, Smagp, Zfyve19, Cyp2c29, Ids, Nxpe3,
Thrap3, Ube2k, Fmnl1, Lage3, Abcd4, Foxp4, Anks1, Srp14, Rcbtb1, Stk10, Slc44a4, Chrm3, Ephx2, Fahd1, Mex3d, Dusp3, Pttg1ip, Poli, Rfng, Zhx2, Eif4e3, Mtbp, Plek2, Tmcc2, Mtus1,
Zfp93, Zbtb1, Cnpy2, Mgat4a, Cnp, Tbcd, Clpp, Abcc4, Tmed1, Lhx1, Acadm, Nup153, Dgcr2, Fxyd1, Kif5b, Golt1a, Spin4, Tbcb, Cuedc1, Bcam, Dpysl5, Arhgap19, Cog4, Mphosph8, Srp19,
Tnfsf10, Srprb, Fetub, Lcmt2, Sbk1, Smpdl3b, Scube2, Cd63, Nolc1, Slc25a13, Erln, Dmap1, Fdx2, Pla2g15, Lyst, Fosl2, Rai1, Zfyve21, Prpf38b, Sntg2, Slc1a1, Ptcd1, Mx2, Rapgef3, Nfic,
Rps2, Daw1, Calu, Gkap1, Por, Mup1, Nprl2, Iah1, Kif1b, Sidt1, Baz1a, Gpr156, Taf11, Spata31e2, Gabrd, Abhd15, Fam149b, Ntpcr, Commd6, Adh4, Chfr, Zfc3h1, Tcf19, Chd8, Tufm,
Npepl1, Mrps34, Lgals3, Szrd1, Prmt3, H2-D1, Slc1a6, Zfp839, Cog8, Atg14, Wipi2, Kcne3, Sirt3, Bin2, Echdc3, Cdc5l, Psmd2, Siah1b, Adcy3, Plch2, Tlk2, Gtpbp1, Yaf2, Bbs10, Smc4,
Pdp1, Dnai4, Coa7, Ctsl, Vpreb1a, Acp1, Tbc1d10a, Nubp2, Elmod3, Grep1, Pcmt1, Ddx50, Ergic1, Tex12, Dennd4a, Ell2, Spcs1, Pus10, Trpm8, Aspscr1, Fmnl3, Mpv17, Stau2, Hook1, Tada2b,
Epb41l1, Rbm42, Slc26a11, Esrp1, Mdn1, Irak4, Cenatac, Mia3, Ccdc6, Mfn1, Serpini1, Igfbp1, Tent5a, Wfdc3, Fxyd5, Sergef, Ca12, Stk36, Plk4, Atp6v0a1, Afg2a, Galnt12, Ca14, Capn1, Tmem238,
Kcnab3, Cotl1, Nab2, Man1a2, Nucb1, Vps13b, Tmem44, Fbf1, Cfhr4, Socs4, Apob, Rps24, Dis3l2, Tmem260, Pkdrej, Ncs1, Slc16a5, Parg, Themis2, Rab24, Tmem167b, Ikzf2, Tbc1d15, Zfp273, Ddx17,
Prkaca, Fbxl19, Cd1d1, Insr, Nudt8, Zfp710, Rdh1, Epg5, Sec22a, Sdccag8, Nrbp1, Sis, Nkrf, Atp6v1g2, Rab22a, Ube2i, Ralbp1, Eng, Ino80c, Rprd1b, Id2, Acat3, Got1, Cep192, Tmem201,
Ankrd9, Jarid2, Acot6, Dnajc10, Sulf2, Hspg2, Ube2d3, Myd88, Fam3b, Stx19, Anxa6, Ftsj3, Arhgef11, Mfsd8, Rpl39, Steap2, Ripk2, Ankrd17, Ppp2r1b, Ddx6, Gemin8, Bcl2l1, Tcam1, Pir, Ccdc127,
Nkapd1, Apbb3, Nagpa, Ror2, Slc39a3, Golph3l, Eif1ax, Zbtb46, Iqgap3, Dync2i1, Taf3, Syne3, Enpp4, Rasl12, Eif6, Ubl7, Kptn, Dync2h1, 2010109A12Rik, Trim12c, Gm28043, Myo15b, Vsig10, Epb41, Aptx,
Usp1, Gm9776, Tmem216, Cux1, Ndufb8, Bbs4, Anxa5, 2200002D01Rik, Icam5, Rab3d, Ifi27l2b, Daglb, Psmb9, Lysmd2, Alkbh4, Pygo2, Cep76, Trpm7, Rabgap1, Zfp114, Pdlim5, Optn, Khdrbs1, Gps2, Zc3h12a,
Nmd3, Elf1, Txnl4a, Zfp940, Cnnm2, Ralgps1, Cacna1d, Slc25a36, Snai1, Slc26a2, Csgalnact1, Ppm1k, Ttc3, Neu1, Tstd1, Oasl2, Ppp4c, Fam107b, Iqgap1, Unc119, Zfp61, Rnf32, Afmid, Ttc39b, Adamts6,
Sult5a1, AI182371, Tcp11l1, Arhgap33, F13b, Micall1, Dusp2, Ypel3, Tspan18, Cbs, Adarb1, Prr15l, Rps10, Hpx, Fut2, Myom3, Rtp4, Gemin4, Mapk7, Glra1, Nceh1, Slc10a3, Dtwd1, Tomt, Tk2,
Ppp1r7, Tbc1d25, Peg10, Shcbp1, Pnrc1, Cd2ap, Mast4, Mpdu1, Thop1, Xxylt1, Rad18, Hc, Maml3, Ces1d, Glul, Gsk3a, Rbbp6, Nudt18, Cul3, Relb, Zfp943, Ndc1, Bloc1s1, Ankrd40cl, Lars2,
Slc7a9, Gdpd2, Nod1, Prkcz, Ropn1l, Rps16, Ing3, Bace1, Rpl3, Bcl10, Spag4, Ola1, Selenow, Plagl1, Hadha, Asb11, H2bc9, Plscr1, Rasl11b, Clcn6, Stxbp6, Arrdc2, Copa, Pspc1, Zfp592,
Cuta, Cybc1, Akr1b10, F9, Galnt2, Def8, Rcn2, Rce1, Purg, Rcc1, Abca17, Dbt, Xaf1, Psmc5, Taf9, Cdkn2a, Zfp658, Tbx15, Ece2, Mea1, Riok2, Carmil3, Tmc6, Stam2, Necab1,
Rnase4, Wrn, Morc4, Chaf1b, Ak5, Gm21974, Nme3, Rcor2, Cops6, Ptpa, Gdpgp1, Psma5, Gm42791, Det1, Gm9925, Srrm4, Lmnb1, Phlda2, Ferry3, Fam219a, Zmynd8, Fam78a, Crhr2, Psmb8, Tsr1,
Mrpl16, Stk38, H2-Q6, Zfp268, Ddx18, Enpep, Zbtb8a, Hid1, Osbpl9, Rpgrip1l, Smurf1, Abcc3, Cdx1, Tmem229b, Gnptab, Arcn1, Bdnf, Myl12a, Cox10, Angptl4, Il3ra, Cops7b, Rabepk, Rspry1, Upb1,
Mast2, Pnpla6, Rhpn1, Uqcc2, Coq5, Pms2, Gys1, Marcks, Phlda1, Rnf24, Zfp995, Rbm7, Tacc3, Mief1, Tlcd1, Atp5po, Akr1c12, Sf3b1, Zfp248, Zkscan6, Naip5, Oscar, Mxd3, Etfdh, Hap1,
Skic2, Polr3h, Ankrd29, Gtf2a2, Rad1, Dnah1, Hivep2, Itpkc, Eif4b, Malsu1, Emc7, Rtl6, Ifrd1, Ndufb5, Ezh1, Ramp1, Gab2, Spry2, Pip4p1, Tmem219, Barx2, Med16, Myo1h, Kcna7, Ralgapa1,
Mtmr14, Ahi1, Arhgap4, Vps35l, Nudcd1, Nat9, Rassf8, Tnik, Cnpy4, Vamp1, Cyp4v3, C1s1, Letmd1, Fhod1, Fastkd5, Osgep, Tipin, Pnpla8, Zyg11a, Psd4, Gga3, Odad3, Vps45, Txnrd1, Dusp10,
Gipc3, Nup210, Tesk1, Cdk5r2, Commd1, Clcn2, Trim8, Ddit3, Pgap2, Vps50, F2, Mipep, Galr3, Tvp23b, Triobp, Rab23, Fntb, Gjb3, Plekhf1, Trp53, Caskin2, Zfp653, Fdps, Senp3, Nfib,
Cant1, Brap, Prkd3, Mta3, Tmem102, Asgr1, Ep400, Rfx7, Oas1c, Rab40c, Slc3a1, Rab35, Ggt6, Wiz, Tex9, Cidea, Cep20, Birc2, Osbpl5, Mrpl11, Csrnp2, Slc41a1, Zc3hc1, Ddit4, Rab8a,
Ube2d1, Psap, Zfp575, Psmc2, Bag4, Zfp94, Ecsit, Cyp46a1, Btbd7, Zfp51, Chst15, Cdc6, Polr3k, Tmem135, Pex13, Slc10a7, Nop56, N4bp3, Rbm27, Ddx27, Ehbp1l1, Mesd, Pxn, Clmn, Uba3,
Snrnp200, Twf1, Med24, Sart3, Ppp1r3e, Cntd1, Pabir2, Polr3c, Csnk2b, Ralgds, Aldh1l1, Myzap, Tgfb2, Mfsd6l, Khdc4, 4933408J17Rik, Ndrg2, Gbp4, Sra1, Nipbl, Arhgef40, Pdrg1, Krit1, Tbc1d22a, Zmynd11,
Rpap2, Lgals4, Ext1, Ago1, Zfp788, Sec23ip, Retreg1, Zfp960, Hmgcl, Ctsc, Nit2, Zfp612, Nbl1, Lsg1, G430095P16Rik, Ndufaf4, Ptprh, Sipa1, Alg12, Smim8, Ttll9, Ifi27, Nup43, Srsf9, Cnnm1,
Arl8a, Pdcd10, Slc6a8, Vtn, Snrpa, Adamtsl4, Ccdc141, Pcnp, Tomm40l, Glyat, Acad10, Uhrf2, Dzip3, Prr5l, Tyw2, Echdc2, A330017A19Rik, Dapk3, Bco1, Zkscan1, Synrg, Coasy, Stap1, Oasl1, Banp,
Srsf1, Fam120b, Primpol, Irf5, Ippk, Tjp1, Rtf2, Aff1, Sumo3, Bpnt1, Clpx, Abhd2, 4930544D05Rik, Exosc2, Brd8, Csnk1a1, Slc16a1, Ccdc40, Ccnh, Lrp11, Eif2b4, Commd4, Phf21a, Tap2, Zgrf1,
Eif5a, Tbx3, Fto, Zfp866, Heg1, Pcsk6, Procr, Polr3f, Mtfr1, Polg2, Hal, Edc4, Dot1l, Otud4, Adprm, Cyp1b1, Schip1, Crip1, Rnf141, Lrrc57, Bcl3, Crip2, Gm10563, Tdrd7, Myo7a,
Nop10, Gnb1l, Ccdc134, C4b, Prim2, Raet1e, Snhg16, Clec2e, Pgp, Knl1, Rab12, Ifit3, Pheta2, Zfp956, Ntm, Zfp119b, Mitf, Usp25, Phb1, Synpo, Spns1, Cgref1, Klc3, Sec22b, Ell,
Nelfcd, Fads1, Uba2, Drg2, Trex1, Eeig2, Trip12, Fbxo21, Kbtbd3, Emp2, Rab10, Slc25a43, Tnfrsf23, Ndor1, Tcaf1, Tmem170b, Dctpp1, Pxdc1, Xpo5, Tomm22, Fkbp8, Snw1, Bet1l, Ttc33, Engase,
Ik, Ankrd24, Shpk, Fastkd1, Arl3, Imp3, Dvl3, Hgs, Lrch1, Kpna7, Hexb, Lrch4, Ibtk, Tdrd3, Tigd5, Polr2j, Akip1, Scpep1, Mis18a, Them4, Rabgap1l, Ndufa10, Ift27, Rnf185, A430033K04Rik,
Ahrr, Irs2, Mrpl14, Lysmd3, Pfkm, Tlnrd1, Hsd17b14, Slc7a6os, Dhx29, Zbtb45, Kpna2, Capn15, Sec14l1, Entpd7, Dhps, Erlin2, Sall3, Clca3a1, Psme2, Usp10, Yod1, Ccn4, Cplx3, Mettl16, Ostm1,
Trim59, Tnk2, Trmt1l, Lgals12, Smpd4, Fhip1b, Tmem163, Mcrip1, Isoc1, Prrt1, Zfp865, Dnajb9, Dgkz, Adprs, Rnpepl1, Rrp36, Sectm1b, Suds3, Gabpa, Alg3, Coil, Trf, Haus5, Map2k7, Axin1,
Zfp953, Tbck, Timm8b, Immp2l, Nufip2, Efr3a, Traj57, Phf3, Slit1, Xpc, Tars1, Clta, Nsl1, Cdc16, Celf5, Prg4, Tor1a, Guk1, Mcm3, Slc44a2, Mapre2, Supv3l1, Ears2, Elk3, Gjb1,
Dennd4c, Pde4b, Bcas2, Fnbp1l, Kif3c, Dhx32, P2rx2, Tbc1d2, Megf8, Trp53rkb, Tial1, Sugt1, Mllt1, Med12, Smarcd3, Tmem123, Phf20, Sirt4, Rit1, Prdm16, Gm21738, Nudt2, Gtpbp4, Fnip1, Whrn,
Dnajc18, Rps21, Wrap53, Aldh1a1, Atp2a3, Peak1, Cwc15, Eeig1, Ppid, Slc26a1, Psen2, Ubiad1, Plac8, Socs5, Slc30a7, Aarsd1, Rffl, Zfp300, Gtf3c6, St6gal1, Tfdp1, Ino80e, Rab5if, Pon3, Rpl10,
Xylb, Srgap2, Map4k1, Trim45, Nrros, Dad1, Duoxa1, Klf9, Marchf8, Kctd13, Hmga1, Zc3h15, Aldh1a2, Arpc5, Als2cl, Kcnh2, Vgll4, Tmem42, Pdia4, Sgsm3, Piezo1, Pfas, Agr3, Dennd6a, Ccdc120,
Rasd2, Anapc5, Dnajc2, Cul5, Prokr1, Sin3a, Cyp2c68, Bbx, Trappc13, Fdft1, Rnf113a2, Rabif, Lig4, Flot2, Rpf1, Golm1, Steap4, Mplkip, Snx24, Brpf3, Atxn7l1, Taf8, Vkorc1, Gm9958, Rdh5,
Plin4, Gk5, Clba1, Gm10549, Mmp14, Bclaf1, Rsu1, Zswim6, Glrx5, Rnf40, Cxxc4, Arhgap1, Erfe, Nudt14, Pik3cg, Dnaaf3, Fam114a2, Rnaseh1, Ifih1, Lbhd1, Lyrm4, Rfx6, Lztr1, Zfp408, Atl1,
Ablim1, Slco4c1, Fam168b, Psma6, Nsmce1, H4c1, Glyctk, Taok3, Slc25a27, Btbd8, Tceanc, Hrh1, Ppm1e, Smg5, Afg3l1, Elp6, Prkcd, Zfp574, Dennd5a, Prkab1, Lingo4, Traf3, Ptk2, Kpna1, Poc1b,
Yes1, Mpp3, Tfam, Cpap, Rprml, Ypel1, Dennd1a, Ddx43, Ppp2r3d, Senp2, Rtraf, Rad51b, Golt1b, Lrrc8b, Tmem167, Slco4a1, Zfp189, Lyn, Zbtb20, Rplp2, Gm14326, Aph1c, Slc6a7, Tmem147, Ssbp3,
Naglu, Zpbp2, Zfp976, Zfp846, Zfp362, Ywhab, Ubr2, Fam114a1, Zfp777, Prdm4, Slc4a1ap, Oard1, Zfp729b, Dock6, Gatb, Gprc5a, Narf, Pno1, Ctps1, Rsrc1, Vps8, Tpgs2, Yy2, Nprl3, Cryzl1,
Phxr4, Nme4, Ptbp1, Rfc5, Shisa5, Mettl15, Gatc, Mat1a, Heph, Brf2, Wdr37, Stap2, Pdlim1, Ttn, Pgpep1l, Rhoj, Slc39a1, Ubb, Ska3, Bend5, Ndufb4, Usp9x, Actr2, Adgrl2, Slco1a1,
Grk4, 1700056E22Rik, Snrpa1, Etv5, Zfp213, Prmt6, Ppp2r5e, Scarf2, Dux, Med4, Ywhah, Emc6, Adipor1, Adam9, Qrich1, Upf1, Angptl3, Commd10, Gbe1, Copz2, Spaca7b, Ccdc17, Wdr3, Ribc1, Gpi1,
Vps33b, Wdsub1, Ptprg, Daxx, Depp1, Isg20, Pdgfa, Naaladl1, Plekhg2, Hspbp1, Gm44503, Npc1l1, C1qtnf6, Eif2a, Kcng3, Parva, Flvcr1, Tmem191, Cep97, Cyp2t4, Slc38a3, Cdip1, Neu3, Rbp2, Itga2b,
Parp2, Akap1, Ppip5k2, Gstt3, Fbxl20, Rmdn1, Pter, Tmbim1, Phkb, Srrm2, Myh14, Rasa1, Nucb2, Rps6, Pole, Cirbp, Myo10, Ctss, Slc22a28, Dtymk, Ankrd35, Matk, Palm, Patl1, Ido2,
Tmx2, LTO1, Ccdc167, Acot7, Fpgs, AW554918, Tiparp, Eif2b2, Glb1, Cdhr2, Srr, Mast3, Odr4, Mrps15, Pfdn1, Shox2, Mtarc1, Yars2, Clasrp, Zdhhc6, Psmd5, Cnksr3, Gpd1l, Mrtfb, Mrpl19,
Kifc1, Cenpq, Rmnd5a, Lrp6, Znrf2, Oas1a, Stx12, Aifm2, Rps23rg1, Leprotl1, Armh3, Hipk1, Zfp820, Rsph9, Cacna1b, Gramd2b, Septin2, Pask, Tmem86a, Ca11, Plxnb1, Snx22, Bahd1, Cyp24a1, Acad11,
Vnn3, Auts2, Zdhhc21, Tap1, Sugct, Hmgn5, Foxk1, Aars2, Mcm7, Alpl, Phf7, Thbs1, Bok, Phf1, Lyrm9, Tfpi, Slc30a6, Polm, Foxj3, Tlr2, Tmed10, Lin52, Tcea1, Ehhadh, Esf1,
Ptpn9, C2cd4c, Osbp2, Itpa, Zbtb6, Ifnl3, Rrm1, Fads2, Ctu1, Lrrc4, Eva1c, Tnip1, Cdk14, Glcci1, Fndc11, Tnfrsf11a, Eps8l1, Rgs14, Zdhhc8, Hspa1b, Snx9, Ccdc28b, Sgta, G0s2, Ebna1bp2,
Nek1, Atg7, Jkamp, Lrrc51, Cdc45, Ephx1, Nkiras2, Plekha4, Hyal2, Ppp2r1a, Erc2, Gpatch1, Dnaaf1, Setd2, Tmem138, Mast1, Arhgdia, Hadhb, Cadm1, Gm10718, Nup205, Pim3, Ereg, Plcd3, Cxcl9,
Ppp1r35, 2310009B15Rik, Dcbld1, Lrwd1, Sugp1, Lamtor1, Alkbh6, Ccdc110, Smpd3, Gpatch8, Gm43738, Slc68a2, Bspry, Calcoco1, Psmg4, Inpp5a, Zfat, Mgat1, Ddost, Epha2, Eme1, Tmt1b, Mfhas1, Tti2, Pola1,
Ccnd1, Dusp13, Cyb5r2, Impdh2, Gramd4, Abcc6, Qdpr, Cyp2w1, Slc66a1, Lrfn1, Gypa, Zbtb22, Hycc2, Ccn5, Mcm8, Gpd1, Gstp3, Ints10, Nkpd1, Cox15, Mapk9, Ifnar1, Nde1, Abhd16a, Cytip,
Fcgr2b, Maskbp3, Pdzrn3, Pde4d, Ppp1cc, Rex1bd, Smg9, Lmf1, Mcts1, Cyld, Gba1, Gart, Chd6, Atp5mk, Pigo, Tmem160, Wwc1, Dlc1, Exosc8, Dnajb5, Snapc3, Cd164, Sft2d2, Gsta3, Tfe3,
Prdx4, Ube2e2, Iyd, Ube2h, Ogfod1, Rimklb, Tprn, Lrrc56, Mib2, Gstt1, Gsta2, Vps37c, Atp13a3, Rtel1, Pik3c2g, Ficd, Bcl2l12, Emilin1, Rnf183, Chmp2b, Ube2q2, Tmt1a, Ap1ar, Phb2, Stil,
Dnaja3, Trmu, Med6, Enkd1, BC024978, Bmpr1a, Iqcc, Siah1a, Jup, Bmf, Suclg1, Tmem53, Spata6l, Snrpd3, Brd4, Zfp825, Abraxas1, Dlst, Suox, Id3, Ndufc2, Gpatch2, Hoxa3, Rpl23, Flad1,
Pusl1, Dtl, Ruvbl1, R3hdm2, Smarca5, Vezt, Psmd14, Chsy3, Cyb5r4, Pkd2l2, Wbp11, Tmed2, Tsen34, Scfd1, Parpbp, Lrrc8a, Cnot6l, Duox2, Pdia3, P3h1, P3h2, Strbp, Ggh, Brd10, Prlr,
Krcc1, Eif4ebp3, Fus, Wls, Fggy, Plpp4, Cobl, Spef1, Fzr1, Gss, Spc25, Gabarapl2, Brcc3, Dgat2, Amn1, Ssrp1, Zfp239, Mprip, Dmwd, Gm10801, Pphln1, Fkbp7, Ghr, Zfp563, Il18bp,
Dcun1d1, Lrriq3, Cnst, Smox, Ccnj, Rassf7, Rnf170, Derpc, Nr1h2, Ctnnb1, Dcaf13, Eif2b1, Cep95, Mbd2, Whamm, Gnptg, Piga, Rpe, Chic2, Cald1, Pla2g12a, Arpc1a, Kctd6, Rps6ka5, Tapbp,
Slc75a1, Ap1g1, Ptch2, Zmym4, Hnrnpr, Rbbp8, Chrac1, Uqcrq, Tshz1, Alg11, Rbm33, Cyp26a1, Bag1, Tnnc2, Nt5dc1, Mettl1, Gzf1, Pitx2, Abhd17c, Rcbtb2, Prkra, Rps19, Arf3, Gtf2a1, Psmd11,
Cdkn3, Cdon, Mrpl40, Atp6ap1, AU041133, Fn3krp, Kcnq1, Tmem185b, Zmynd19, Epsti1, Ier2, Selenok, Rnf217, Asns, Ulk1, Arc, Adam17, Rab32, Stim2, Dennd4b, A930033H14Rik, Cul4a, Deptor, Smad7, Srsf6,
Scfd2, Fam149a, Safb, Zfp729a, Eif3j1, Pafah2, Hmgb3, Kat6a, Oxld1, Specc1, Foxo3, Sorl1, Bod1, Gpr39, Dock4, Lrpap1, Rusf1, Nkap, Psmd8, Ankrd61, Vps52, Sik3, Slc8b1, Zmat5, Bach2,
Ints11, Mmp11, Tada2a, Kmt2a, Adap1, Nfs1, Arpp19, Cert1, Lhfpl5, Ankrd13a, Pde12, Ghdc, Rph3al, Nudt13, Cox18, Setd6, Upk3a, Grb14, Pdcd4, Abhd10, Dusp6, Zfp672, Apobec1, Celf1, Dpy19l1,
Apoo, Fkbpl, Nxn, Zfp329, Hexim2, Ppp1ca, Mme, Otud7b, Ube2q1, Tbc1d32, Snrpc, Yeats4, Rreb1, Ncbp2as2, Pcnt, Tuft1, Fanca, Galns, Socs6, Pgd, 2310057M21Rik, Zfp111, Kcnmb3, Zfand3, Cntrob,
Utp4, Sptlc2, Dnmt3b, Net1, Smndc1, B230307C23Rik, Kif20b, Spata2l, Cltb, Col27a1, Spty2d1, Rplp1, Dpm3, Amigo2, Zfp40, Ccng2, Ufsp1, Pbx1, Uqcrh, Dnajc13, Actr10, Farp1, Mrpl15, Tma7, Yme1l1,
Gm26938, Kmt5a, Arhgap27, Gpr108, Anxa10, Bloc1s4, Slc38a9, Thap11, Rnf114, Nsd2, Nlrc4, Asf1b, Cops3, Cpeb4, Kdm1a, Serp2, Cox4i1, Sec24b, Bcl7c, Snx10, Rnf8, Septin9, Fdxacb1, Tmed9, Plekhg5,
Cox7c, Akain1, Cenpc1, Lhfpl7, Spink2, Bco2, Lrat, Itgb4, Oit3, Rai2, Clasp1, 4930444P10Rik, Pfkfb1, 2310061I04Rik, Trpc1, Mad2l2, Hmgcr, Capn10, Tle3, Cog6, Lmna, Tmtc1, Epn2, Ulk3, Selenom,
Chmp4c, Dag1, Fbxo2, Gm29427, Strn3, Bbs2, Ccnjl, Gpc4, Hopx, Nlrp4c, 4833439L19Rik, Cideb, Trim29, Prorsd1, D17H6S53E, Pdcl, Eed, Aldh16a1, Pacs1, Sigirr, Lrrc31, Eif2s2, Rnf213, Msl3, Morc2a,
Mcfd2, Rpp30, Klf13, E2f4, Psmd7, Dcaf5, Zfp467, Irf7, Cdv3, Map4k3, Fam3c, Tbc1d12, Itih5, Dip2c, Fsd1l, Ckap5, Prag1, Pet100, Tle5, Ccng1, Ppm1m, Telo2, Cetn2, Tada3, Thap4,
Blvrb, Hnrnpc, Plekho1, Dtwd2, Rnf39, Thrb, Pjvk, Slc41a3, Tcaim, Plekhh1, Fblim1, Als2, Yipf5, Ceacam1, Tspo, Cgnl1, Mrpl55, Tmtc2, Dclk3, Slc5a4b, Coxfa4l3, Adcy8, H2-T27, Hipk4, Gmeb2,
Decr1, Ciao1, Mcat, Chmp7, Bcl6b, Dvl1, Yipf6, Gstm7, St13, 4930455H04Rik, Zfp607b, Fancl, Rnft2, Cenpl, Mrps26, Ctps2, Gstm2, Sirt7, Vma12, Syngr1, Ptpn6, Slc4a7, Nadk2, Dnajb13, Pdzd2,
Treh, H2bc7, Unc45a, Larp1, Bend3, Fnip2, Atpsckmt, Ccdc82, Pag1, Gpr162, Fhl2, Srp68, Col8a2, Rab37, Ptch1, Cplane1, Gm3604, Gm10778, Lbh, Jun, Tmem126a, Hnrnpf, Tle6, Mtcl1, Phf10,
Meis3, Sox21, Rasgrf2, Fbxo6, Nek6, Abhd5, Rarg, Actn4, Pkd2, Ppip5k1, Atp5pb, Alb, Masp2, Cyp4f15, Mms22l, Efhc1, Gins1, Arid4b, Slk, Trib1, Numb, B3gat3, Fkbp3, Nrxn2, Fbxo44,
Cenpp, Fbxo24, Nipal3, Ripk1, Shc4, Wnt5a, Rnf208, Sacm1l, Mib1, Pptc7, Fgl1, Zscan21, Id4, Abl1, Ckmt1, Cebpzos, Sh3rf1, Bcl6, Ptbp3, Cse1l, Rps6kb1, Hsd17b13, Cfl1, Rgs20, Bub1,
Rdx, Trit1, Yif1b, Usp43, Sik1, Nmt1, Naa20, Slc25a21, Wdpcp, Edem3, Nav1, Ndufa11, C1ra, Cfap57, Glis2, Hpf1, Ccdc9b, Whr1, Septin3, Prkx, Cdk9, Ces3b, Kcnt1, Rpusd1, Hnrnpll,
Aacs, Cpsf7, Lgals3bp, Ndel1, Aqp5, Gmds, Atp6v0d1, Spire2, Polr2h, Adap2, Inhbe, Soat2, Gnl2, Vamp5, Selenoh, Pogz, Hnf1a, Mid1, Camsap1, Lmo7, Cuedc2, Dgkd, Tm9sf3, Gar1, Dnajc19,
Ano1, Irgm1, Brox, Rnf38, Hnrnpd, Rpl35, Dync2li1, Ces1e, Ccdc97, Ugt1a5, D630045J12Rik, Rarres1, Nop14, Mef2a, Cfap299, Gpr19, Scnn1a, Pim2, Mob4, Prss23, Lmnb2, Cnpy3, Nacc2, Dgkq, Dph7,
Cracd, Wee1, Gpr107, Rnf14, Dock9, Slc13a5, Nos1ap, Drc10, Tubgcp6, Lpcat4, Epm2aip1, Asb8, L3mbtl2, Setd7, Ost4, Ing1, Ptpn18, Pak1, Nfkbib, Faap24, Pde8b, Cop1, Tmem38b, Plscr2, Ggt7,
Tbc1d4, Aen, Hmg20b, Ilkap, Hk1, C1ql1, Map2k2, Paf1, Arl14, Btf3l4, Sdc2, Kdm8, Filip1l, Pcsk5, Rpl13, Anapc2, Snx29, Zdhhc13, Kcnt2, Pla2g2c, Mn1, Sdcbp2, Arhgef1, Cyp2c23, Nsun3,
Slc12a9, Nop9, Zcwpw1, R3hdm4, Nr0b2, Suv39h2, Spink10, Fundc2, Klhdc3, Ptprd, Alkbh2, Clcn4, Paxx, Nxph3, Fzd9, Pde4dip, Vegfb, Ggact, Ppfia3, Pigv, Kcnj11, Creb1, Top1mt, Nup188, Ddb2,
Cyb561d1, Cilk1, Tox, Mcee, Kbtbd6, Cpt1a, Cdc37, Knop1, Emsy, 4930558K02Rik, Epn1, Tmem220, Tbc1d7, Chchd7, Malt1, Nsun2, Scarb2, Fam167b, Ehd2, Strip2, Lrig1, Kif5c, Numbl, Pafah1b2, Bphl,
Atf2, Aak1, Mcm6, Hmgb2, Scg3, Zfp935, Tbk1, Dusp18, Pemt, Myl6b, Pcmtd2, Mef2d, Psph, Rheb, Thg1l, Cyp4f14, Oas1g, Vps26b, Cyth2, Zfp382, Zfyve9, Dixdc1, Umps, Sec62, Spryd7,
Wdr73, Gck, Ttc19, Fhip2b, Mrpl18, Zc3h12d, Eci2, Cacnb3, Isoc2a, Mtfmt, Ccz1, Sec22c, Golph3, Med17, Ecd, Rpgr, Zfp652, Ap5m1, Aurkb, Bcl9, Naip2, Slc9d1, Pnkd, Syncrip, Bsg,
Haus2, Ptov1, Kiss1, Lias, Casp4, Anpep, Pnisr, Pomt2, Atf5, Txnl4b, Ints9, Cyp4f39, Trim68, Syn1, Ldlrad3, Sprtn, Otulin, Sh3bgrl2, Vav2, Arhgef10l, Ten1, Dusp4, Plbd1, Myl6, Tbc1d16,
Pex12, Gm11172, Rgs7, Apcdd1, Rgp1, Slc40a1, Hnrnpk, Plch1, Csgalnact2, Rgs3, Orc3, Mdc1, Tra2a, 1700001O22Rik, Slirp, Zfyve27, Atad1, Nsun6, Zfp637, Pex5, Hsp90b1, Pam, Mipol1, Fbl, Plppr2
